hypotrichosis 11
Saccharomyces cerevisiae S288C, Alliance of Genome Resources disease annotations

A hypotrichosis that has material basis in a autosomal dominant mutation of the SNRPE gene on chromosome 1q32.1.

Identifier: DOID:0110708
Synonyms: HYPT11; SNRPE-RELATED DISORDER
Parent terms: is a autosomal dominant disease; is a hypotrichosis
Evidence codes: IEA electronic annotation

Associated genes (1):
- SME1 (mRNA splicing protein SME1): implicated via orthology, IEA based on SNRPE (Hsa)
